Disease: Autosomal recessive hyperinsulinism due to SUR1 deficiency
Species: Homo sapiens
Database: Orphanet rare diseases and associated genes
Description: A rare, congenital, isolated hyperinsulinism disorder characterized by neonatal presentation of severe refractory hypoglycemia in the first two days of life, with limited response to medical management, sometimes requiring pancreatic resection. Newborns are often large for gestational age with mild to moderate hepatomegaly and diffuse form of hyperinsulinism due to SUR1 deficiency. Persistent hypoglycemia, hyperglycemia and type1 diabetes mellitus may develop later in life. Life-threatening hypoglycemic coma or status epilepticus have also been associated.
Identifier: ORPHA:79643
Parent terms: is a Diazoxide-resistant diffuse hyperinsulinism

Associated genes (1):
- ABCC8 (ATP binding cassette subfamily C member 8): disease-causing germline mutation(s), PMID:15562009 PMID:25733449
